GO term: negative regulation of inner ear receptor cell differentiation
Species: Macaca mulatta
Database: Gene Ontology annotations
Description: Any process that stops, prevents or reduces the frequency, rate or extent of inner ear receptor cell differentiation.
Identifier: GO:2000981
Synonyms: negative regulation of inner ear hair cell differentiation
Parent terms: is a negative regulation of mechanoreceptor differentiation; is a regulation of inner ear receptor cell differentiation
Regulates: negatively regulates inner ear receptor cell differentiation
Aspect: biological process
Evidence codes: IEA electronic annotation

Genes annotated directly (2):
- HES1 (hes family bHLH transcription factor 1): involved in, IEA
- HES5 (hes family bHLH transcription factor 5): involved in, IEA
